nonsyndromic deafness
Homo sapiens, Rat Genome Database disease ontology annotations

An auditory system disease that is associated with permanent hearing loss caused by damage to structures in the inner ear and/or the middle ear, which is not associated with other signs and symptoms.

Identifier: DOID:0050563
Synonyms: isolated deafness; Nonsyndromic Hearing Impairment; Nonsyndromic Hearing Loss; nonsyndromic hearing loss and deafness; undifferentiated deafness
Parent terms: is a Deafness
Child terms with annotated genes: autosomal dominant nonsyndromic deafness (71); autosomal recessive nonsyndromic deafness (110); X-linked nonsyndromic deafness (9); drug-induced hearing loss (6); Y-linked deafness (1); Nonsyndromic Deafness, Modifier 1 (1)
Evidence codes: EXP inferred from experiment; IAGP association of genotype and phenotype; ISS sequence or structural similarity

Genes annotated directly (38):
- ACTG1 (actin gamma 1): IAGP from ClinVar PMID:13680526
- ADAMTS1 (ADAM metallopeptidase with thrombospondin type 1 motif 1): IAGP from ClinVar
- CABP2 (calcium binding protein 2): IAGP from ClinVar PMID:24033266
- CCDC50 (coiled-coil domain containing 50): IAGP from ClinVar PMID:24033266
- CDH23 (cadherin related 23): IAGP from ClinVar PMID:17850630; IAGP from ClinVar PMID:28492532
- CGN (cingulin): IAGP from ClinVar PMID:25741868
- CLDN9 (claudin 9): IAGP from ClinVar PMID:25741868
- COL11A2 (collagen type XI alpha 2 chain): IAGP from ClinVar PMID:25741868
- DCDC2 (doublecortin domain containing 2): IAGP from ClinVar PMID:25601850
- DMXL2 (Dmx like 2): IAGP from ClinVar PMID:25741868
- GAS2 (growth arrest specific 2): IAGP from ClinVar
- GIPC3 (GIPC PDZ domain containing family member 3): IAGP from ClinVar PMID:25741868
- GJB2 (gap junction protein beta 2): IAGP from ClinVar PMID:10049954; IAGP from ClinVar PMID:10204859; IAGP from ClinVar PMID:10218527; 30 more
- GJB3 (gap junction protein beta 3): IAGP from ClinVar PMID:25741868
- GJB6 (gap junction protein beta 6): IAGP from ClinVar PMID:25741868
- KCNQ4 (potassium voltage-gated channel subfamily Q member 4): IAGP from ClinVar PMID:10025409; IAGP from ClinVar PMID:24033266
- LARS2 (leucyl-tRNA synthetase 2, mitochondrial): IAGP from ClinVar PMID:23541342
- LOXHD1 (lipoxygenase homology PLAT domains 1): IAGP from ClinVar PMID:24033266
- MET (MET proto-oncogene, receptor tyrosine kinase): IAGP from ClinVar PMID:25941349
- MITF (melanocyte inducing transcription factor): IAGP from ClinVar PMID:20127975; IAGP from ClinVar PMID:25741868
- MPDZ (multiple PDZ domain crumbs cell polarity complex component): IAGP from ClinVar PMID:28492532
- MSX1 (msh homeobox 1): EXP from CTD PMID:27356075
- MYO15A (myosin XVA): IAGP from ClinVar; IAGP from ClinVar PMID:16199547; IAGP from ClinVar PMID:17546645; 2 more
- MYO6 (myosin VI): IAGP from ClinVar PMID:12687499; IAGP from ClinVar PMID:24033266
- MYO7A (myosin VIIA): IAGP from ClinVar PMID:10094549; IAGP from ClinVar PMID:15028842; IAGP from ClinVar PMID:15300860; 2 more
- OTOA (otoancorin): IAGP from ClinVar PMID:24033266
- OTOF (otoferlin): IAGP from ClinVar PMID:10903124; IAGP from ClinVar PMID:12114484; IAGP from ClinVar PMID:12127154; 10 more
- OTOGL (otogelin like): IAGP from ClinVar PMID:16199547
- PCDH15 (protocadherin related 15): IAGP from ClinVar PMID:25741868
- POU3F4 (POU class 3 homeobox 4): IAGP from ClinVar PMID:24033266
- STRC (stereocilin): IAGP from ClinVar PMID:22147502
- SYNE4 (spectrin repeat containing nuclear envelope family member 4): IAGP from ClinVar PMID:23348741
- TBC1D24 (TBC1 domain family member 24): IAGP PMID:26371875
- TGFA (transforming growth factor alpha): EXP from CTD PMID:27356075
- TGFB3 (transforming growth factor beta 3): EXP from CTD PMID:27356075
- TMC1 (transmembrane channel like 1): IAGP from ClinVar PMID:16287143; IAGP from ClinVar PMID:25741868
- TMPRSS3 (transmembrane serine protease 3): IAGP from ClinVar PMID:11907649; IAGP from ClinVar PMID:16283880
- USH2A (usherin): IAGP PMID:23767834

Genes annotated directly: ISS from MouseDO (4):
PPIP5K2, KLC2, WFS1, ALG10B

Further genes annotated to more specific terms (142):
- ABCC1 (ATP binding cassette subfamily C member 1 (ABCC1 blood group))
- ADCY1 (adenylate cyclase 1)
- ADGRV1 (adhesion G protein-coupled receptor V1)
- AFG2B (AAA ATPase AFG2B)
- AIFM1 (apoptosis inducing factor mitochondria associated 1)
- ATOH1 (atonal bHLH transcription factor 1)
- ATP11A (ATPase phospholipid transporting 11A)
- ATP2B2 (ATPase plasma membrane Ca2+ transporting 2)
- ATP6V1B1 (ATPase H+ transporting V1 subunit B1)
- BDP1 (BDP1 general transcription factor IIIB subunit)
- BSND (barttin CLCNK type accessory subunit beta)
- C10orf105 (chromosome 10 open reading frame 105)
- CAMK2A (calcium/calmodulin dependent protein kinase II alpha)
- CAMK2B (calcium/calmodulin dependent protein kinase II beta)
- CAT (catalase)
- CD164 (CD164 molecule)
- CDC14A (cell division cycle 14A)
- CEACAM16 (CEA cell adhesion molecule 16, tectorial membrane component)
- CEACAM16-AS1 (CEACAM16, CEACAM19 and PVR antisense RNA 1)
- CEP135 (centrosomal protein 135)
- CIB2 (calcium and integrin binding family member 2)
- CLDN14 (claudin 14)
- CLIC5 (CLIC family member 5)
- CLRN2 (clarin 2)
- COASY (Coenzyme A synthase)
- COCH (cochlin)
- COL11A1 (collagen type XI alpha 1 chain)
- COL4A6 (collagen type IV alpha 6 chain)
- COQ8A (coenzyme Q8A)
- CRYM (crystallin mu)
- DIABLO (diablo IAP-binding mitochondrial protein)
- DIAPH1 (diaphanous related formin 1)
- DIAPH3 (diaphanous related formin 3)
- DSPP (dentin sialophosphoprotein)
- DYSF (dysferlin)
- ELMOD3 (ELMO domain containing 3)
- EPHA10 (EPH receptor A10)
- EPS8 (EGFR pathway substrate 8, signaling adaptor)
- EPS8L2 (EPS8 signaling adaptor L2)
- ESPN (espin)
- ESRP1 (epithelial splicing regulatory protein 1)
- ESRRB (estrogen related receptor beta)
- EYA4 (EYA transcriptional coactivator and phosphatase 4)
- FMN1 (formin 1)
- FOXI1 (forkhead box I1)
- GAB1 (GRB2 associated binding protein 1)
- GJB4 (gap junction protein beta 4)
- GPR156 (G protein-coupled receptor 156)
- GPRASP2 (G protein-coupled receptor associated sorting protein 2)
- GPSM2 (G protein signaling modulator 2)
- GRAP (GRB2 related adaptor protein)
- GREB1L (GREB1 like retinoic acid receptor coactivator)
- GRHL2 (grainyhead like transcription factor 2)
- GRXCR1 (glutaredoxin and cysteine rich domain containing 1)
- GRXCR2 (glutaredoxin and cysteine rich domain containing 2)
- GSDME (gasdermin E)
- GSK3B (glycogen synthase kinase 3 beta)
- H1-4 (H1.4 linker histone, cluster member)
- HGF (hepatocyte growth factor)
- HOMER2 (homer scaffold protein 2)
- ILDR1 (immunoglobulin like domain containing receptor 1)
- KARS1 (lysyl-tRNA synthetase 1)
- KCNJ10 (potassium inwardly rectifying channel subfamily J member 10)
- KIFBP (kinesin family binding protein)
- KITLG (KIT ligand)
- LHFPL5 (LHFPL tetraspan subfamily member 5)
- LMNA (lamin A/C)
- LMX1A (LIM homeobox transcription factor 1 alpha)
- LOC130003959
- LRTOMT (leucine rich transmembrane and O-methyltransferase domain containing)
- MAP1B (microtubule associated protein 1B)
- MARVELD2 (MARVEL domain containing 2)
- MCM2 (minichromosome maintenance complex component 2)
- METTL13 (methyltransferase 13, eEF1A N-terminus and K55)
- MINAR2 (membrane integral NOTCH2 associated receptor 2)
- MIR96 (microRNA 96)
- MPZL2 (myelin protein zero like 2)
- MSRB3 (methionine sulfoxide reductase B3)
- MT-TL1 (mitochondrially encoded tRNA leucine 1 (UUA/G))
- MYH14 (myosin heavy chain 14)
- MYH9 (myosin heavy chain 9)
- MYO1A (myosin IA)
- MYO3A (myosin IIIA)
- NARS2 (asparaginyl-tRNA synthetase 2, mitochondrial)
- NLRP3 (NLR family pyrin domain containing 3)
- OSBPL2 (oxysterol binding protein like 2)
- OTOG (otogelin)
- P2RX2 (purinergic receptor P2X 2)
- PAX3 (paired box 3)
- PDE1C (phosphodiesterase 1C)
- PDZD7 (PDZ domain containing 7)
- PI4KB (phosphatidylinositol 4-kinase beta)
- PJVK (pejvakin)
- PKHD1L1 (PKHD1 like 1)
- PLS1 (plastin 1)
- PNPT1 (polyribonucleotide nucleotidyltransferase 1)
- POU4F3 (POU class 4 homeobox 3)
- PRPS1 (phosphoribosyl pyrophosphate synthetase 1)
- PTPRQ (protein tyrosine phosphatase receptor type Q)
- RAB33A (RAB33A, member RAS oncogene family)
- RAI1 (retinoic acid induced 1)
- RDX (radixin)
- REST (RE1 silencing transcription factor)
- RIPOR2 (RHO family interacting cell polarization regulator 2)
- ROR1 (ROR family WNT receptor 1)
- S1PR2 (sphingosine-1-phosphate receptor 2)
- SCD5 (stearoyl-CoA desaturase 5)
- SERPINB6 (serpin family B member 6)
- SIRT3 (sirtuin 3)
- SIX1 (SIX homeobox 1)
- SLC12A2 (solute carrier family 12 member 2)
- SLC17A8 (solute carrier family 17 member 8)
- SLC26A4 (solute carrier family 26 member 4)
- SLC26A5 (solute carrier family 26 member 5)
- SLC44A4 (solute carrier family 44 member 4)
- SLC52A2 (solute carrier family 52 member 2)
- SMPX (small muscle protein X-linked)
- SPNS2 (SPNS lysolipid transporter 2, sphingosine-1-phosphate)
- STX4 (syntaxin 4)
- TBCEL-TECTA (TBCEL-TECTA readthrough)
- TBL1Y (transducin beta like 1 Y-linked)
- TECTA (tectorin alpha)
- THOC1 (THO complex subunit 1)
- TJP2 (tight junction protein 2)
- TMEM132E (transmembrane protein 132E)
- TMEM43 (transmembrane protein 43)
- TMIE (transmembrane inner ear)
- TMTC4 (transmembrane O-mannosyltransferase targeting cadherins 4)
- TNC (tenascin C)
- TOGARAM2 (TOG array regulator of axonemal microtubules 2)
- TPRN (taperin)
- TRIO (trio Rho guanine nucleotide exchange factor)
- TRIOBP (TRIO and F-actin binding protein)
- TRMU (tRNA mitochondrial 2-thiouridylase)
- TRPV4 (transient receptor potential cation channel subfamily V member 4)
- TRRAP (transformation/transcription domain associated protein)
- TSPEAR (thrombospondin type laminin G domain and EAR repeats)
- USH1C (USH1 protein network component harmonin)
- USH1G (USH1 protein network component sans)
- USP48 (ubiquitin specific peptidase 48)
- WBP2 (WW domain binding protein 2)
- WHRN (whirlin)
